# lung large cell carcinoma

Organism: Homo sapiens
Source: Alliance of Genome Resources disease annotations
Evidence codes: IEP expression pattern

Associated genes (3):
- CHRNA5 (cholinergic receptor nicotinic alpha 5 subunit): marker, IEP PMID:20124469
- MICA (MHC class I polypeptide-related sequence A): marker, IEP PMID:35780757
- PTPN13 (protein tyrosine phosphatase non-receptor type 13): marker, IEP PMID:22245727

Further genes annotated to more specific terms (1):
- SLC7A5 (solute carrier family 7 member 5)

Identifier: DOID:4556
Synonyms: large cell carcinoma of lung
Parent terms: is a lung non-small cell carcinoma; is a large cell carcinoma
Child terms with annotated genes: large cell neuroendocrine carcinoma (1)
